Organism: Homo sapiens
Source: Enrichr library DepMap CRISPR GeneDependency CellLines 2023
Set type: genes whose CRISPR knockout reduces the fitness of a cancer cell line
Resource: https://depmap.org/

Genes (231):
AAAS, AGAP2, AGAP9, AKTIP, AP1B1, APC, AQP7, ARF1, ARF6, ARHGAP9, ARPC2, ASCC3, ATXN10, AXIN1, B3GNT3, BARD1, BAZ1A, BCAR1, BORCS8, BRIP1, BTAF1, C18ORF21, C19orf44, C1D, CA5A,
CACNB3, CCDC124, CCDC137, CCDC144A, CCDC22, CCDC88B, CCDC93, CDC25A, CDCA3, CHTF8, CNN2, COIL, COMMD2, COMMD3, CPAMD8, CTAGE9, CTC1, CUL2, CWC25, CYFIP1, DDA1, DDN, DLG5, DLGAP5, DPY30,
DUXA, EAF1, EGLN2, EHMT2, EIF5B, EPOP, ERBB3, ERCC4, EXOC4, FANCD2, FANCI, FERMT2, FKBP8, FKBP9, FOXA1, FRG2C, GATAD2A, GMNN, GOLGA8R, GPIHBP1, GRHL2, GSDMA, H2BC3, HAPLN2, HAPLN4,
HAPSTR1, HIC2, HIKESHI, HNRNPA1L2, HNRNPF, HSPA13, ICE2, ILK, IMMT, INHBE, INS, INTS14, INTS15, ISYNA1, ITGAV, ITGB1, JMJD6, KAT2A, KIAA1143, KIFBP, KLF2, KLF5, KMT2B, KMT2D, KRTAP10-1,
KRTAP10-9, KRTAP4-3, KRTAP5-1, KRTAP5-3, KXD1, LENG8, LGALS9B, LMNA, LRRC37A2, LRRC37B, MAP1LC3B, MBTPS2, MCPH1, MEF2B, MEN1, METTL15, MIX23, MRE11, MRPL24, MYBL2, NCKAP1, NCOA4, NDUFA13, NME2, NPB,
NSRP1, NUP188, NUP35, NUTM2A, OR4D9, PCM1, PCNX3, PDCD5, PDCD6, PDCL3, PIK3CA, PIK3R4, PKN2, POC1A, POC1B, POLQ, POLR1D, POT1, POTEH, PPP1R1A, PRCC, PRPF39, PSMG1, PTK2, PTOV1,
PXN, RAB10, RAB7A, RANBP1, RANBP3, RAPGEF1, RELA, RETREG3, RFWD3, RFXANK, RHBDF1, RHOA, RHPN1, RNF25, RREB1, SAMD4B, SAP130, SCYL1, SLC25A5, SLX4, SLX9, SMIM7, SNX17, SOX2, SP1,
SPATA31A7, SPG21, SPTSSA, SSBP3, STRIP1, STX4, STXBP3, TACC3, TADA2A, TEAD3, TFAP4, THAP5, TIMM8A, TLN1, TM2D2, TM6SF2, TOR2A, TOX4, TPPP, TPRKB, TRIT1, TRNAU1AP, TSC22D2, TSPYL5, UBE2H,
UBE2S, UBE2T, UBE2V1, USP1, USP18, UTP14A, UVRAG, VCL, VPS26A, VPS29, VPS4A, VPS4B, WAC, WAPL, YAP1, YJEFN3, YPEL1, ZBTB39, ZC3H4, ZDHHC11, ZFC3H1, ZFP36L1, ZNF217, ZNF253, ZNF273,
ZNF322, ZNF430, ZNF658, ZNF91, ZNF98, ZSWIM8

Gene list: ETCC-016
